iModulon: Zinc iModulon
Species: Pseudomonas putida KT2440
Database: iModulonDB, dataset precise321
Function: Metal related response
Category: Element homeostasis
Method: independent component analysis of an RNA expression compendium
Expression variance explained: 0.21%

Member genes:
- PP_0025: hypothetical protein
- PP_0027: conserved membrane protein of unknown function
- PP_0028: conserved hypothetical protein [Function unknown]
- PP_0031: hypothetical protein
- PP_0032: conserved hypothetical protein
- PP_0042: conserved exported protein of unknown function [Function unknown]
- czcB-I (PP_0044): cobalt-zinc-cadmium resistance protein [Cell wall/membrane/envelope biogenesis]
- czcC-I (PP_0045): cobalt-zinc-cadmium resistance protein [Cell wall/membrane/envelope biogenesis]
- opdT-I (PP_0046): tyrosine-specific outer membrane porin D [Function unknown]
- czcR-II (PP_0047): response regulator [Transcription]
- PP_1439: conserved exported protein of unknown function
- metE (PP_2698): 5-methyltetrahydropteroyltriglutamate-homocysteine methyltransferase [Amino acid transport and metabolism]
- PP_2699: conserved protein of unknown function [Function unknown]
- yfeH (PP_2877): putative osmotic pressure-regulated transporter [Function unknown]
- PP_2878: conserved protein of unknown function
- csoR (PP_2969): putative repressor of copper utilisation proteins [Function unknown]
- PP_5732: putative metal-binding protein [Inorganic ion transport and metabolism]
